Organism: Rattus norvegicus
Source: Gene Ontology annotations
Aspect: biological process
Evidence codes: ISO sequence orthology

Genes annotated directly (1):
- Pou4f1 (POU class 4 homeobox 1): acts upstream of or within, ISO

GO term: proprioception involved in equilibrioception
The series of events contributing to equilibrioception by which an organism senses the position, location, orientation, and movement of the body and its parts. Proprioception plays an important role in the ability of an organism to perceive its orientation with respect to gravity.
Identifier: GO:0051355
Synonyms: equilibrioception by proprioception; perception of orientation with respect to gravity by proprioception
Parent terms: is a proprioception; part of equilibrioception
